Relations of Homo sapiens OAS2 in curated interaction databases, through Pathway Commons

OAS2 interacts with ACACA (IntAct/BioGRID) [PMID 28514442, 33961781]; APP (BioGRID) [PMID 21832049]; ATMIN (BioGRID) [PMID 33961781]; CGAS (BioGRID) [PMID 30471916]; CKAP2 (BioGRID) [PMID 33961781]; CLK3 (IntAct/BioGRID) [PMID 25416956, 31515488, 32296183]; FBXO17 (IntAct/BioGRID) [PMID 32296183]; GIMAP8 (IntAct/BioGRID) [PMID 28514442, 33961781]; PRKG1 (IntAct/BioGRID) [PMID 28514442, 33961781]; SASH1 (BioGRID) [PMID 30480076]; TAF1 (BIND) [PMID 12808131]; TP53 (BioGRID) [PMID 32807901]; TRIM67 (BioGRID) [PMID 36215168].